# WP_TRANSCRIPTION_CO_FACTORS_SKI_AND_SKIL_PROTEIN_PARTNERS

Organism: Homo sapiens
Source: MSigDB 2026.2.Hs, WikiPathways

Transcription co factors SKI and SKIL protein partners

Members (18):
MERTK, SKIL, STK3, HDAC3, HDAC1, ING2, TEAD2, MECP2, TEAD4, TEAD3, SIN3A, LATS2, SATB2, NF1, PRMT5, LATS1, TEAD1, SKI

Exact source: WP4533
